Congenital or early infantile CACH syndrome
Homo sapiens, Orphanet rare diseases and associated genes

Identifier: ORPHA:157713
Parent terms: is a CACH syndrome

Associated genes (5):
- EIF2B1 (eukaryotic translation initiation factor 2B subunit alpha): disease-causing germline mutation(s), PMID:20301435
- EIF2B2 (eukaryotic translation initiation factor 2B subunit beta): disease-causing germline mutation(s), PMID:20301435
- EIF2B3 (eukaryotic translation initiation factor 2B subunit gamma): disease-causing germline mutation(s), PMID:20301435
- EIF2B4 (eukaryotic translation initiation factor 2B subunit delta): disease-causing germline mutation(s), PMID:20301435
- EIF2B5 (eukaryotic translation initiation factor 2B subunit epsilon): disease-causing germline mutation(s), PMID:20301435
